GO term: negative regulation of amyloid-beta clearance
Species: Bos taurus
Database: Gene Ontology annotations
Description: Any process that stops, prevents or reduces the frequency, rate or extent of amyloid-beta clearance.
Identifier: GO:1900222
Synonyms: down regulation of beta-amyloid clearance; down-regulation of beta-amyloid clearance; downregulation of beta-amyloid clearance; negative regulation of beta-amyloid clearance
Parent terms: is a negative regulation of multicellular organismal process; is a regulation of amyloid-beta clearance
Regulates: negatively regulates amyloid-beta clearance
Aspect: biological process
Evidence codes: IEA electronic annotation

Genes annotated directly (3):
- SREBF2 (sterol regulatory element binding transcription factor 2): involved in, IEA
- HMGCR (3-hydroxy-3-methylglutaryl-CoA reductase): involved in, IEA
- LRPAP1 (LDL receptor related protein associated protein 1): involved in, IEA
